Ncoa4 (nuclear receptor coactivator 4)
Mus musculus, TFLink, small-scale evidence

Targets (1):
- Ar (androgen receptor): inferred by curator [TRRUST]; PMID 23145053, 29087512
